# TG(24:0/20:2n6/18:3(9Z,12Z,15Z))

Organism: Homo sapiens
Source: Harmonizome dataset HMDB Metabolites of Enzymes
Set type: metabolite
Association: protein-metabolite associations by manual literature curation
Measurement: association by literature curation

Genes (34):
- APOA1 (apolipoprotein A1)
- APOA4 (apolipoprotein A4)
- APOA5 (apolipoprotein A5)
- APOB (apolipoprotein B)
- APOC3 (apolipoprotein C3)
- APOE (apolipoprotein E)
- CD36 (CD36 molecule (CD36 blood group))
- CEL (carboxyl ester lipase)
- CES1 (carboxylesterase 1)
- CETP (cholesteryl ester transfer protein)
- CPT1A (carnitine palmitoyltransferase 1A)
- CPT1B (carnitine palmitoyltransferase 1B)
- CPT2 (carnitine palmitoyltransferase 2)
- DGAT1 (diacylglycerol O-acyltransferase 1)
- DGAT2 (diacylglycerol O-acyltransferase 2)
- LIPA (lipase A, lysosomal acid type)
- LIPC (lipase C, hepatic type)
- LIPE (lipase E, hormone sensitive type)
- LIPF (lipase F, gastric type)
- LIPG (lipase G, endothelial type)
- LPL (lipoprotein lipase)
- MGLL (monoglyceride lipase)
- MOGAT1 (monoacylglycerol O-acyltransferase 1)
- MOGAT2 (monoacylglycerol O-acyltransferase 2)
- MOGAT3 (monoacylglycerol O-acyltransferase 3)
- MTTP (microsomal triglyceride transfer protein)
- P4HB (prolyl 4-hydroxylase subunit beta)
- PLB1 (phospholipase B1)
- PNLIP (pancreatic lipase)
- PNLIPRP1 (pancreatic lipase related protein 1)
- PNLIPRP2 (pancreatic lipase related protein 2 (gene/pseudogene))
- PNPLA3 (patatin like domain 3, 1-acylglycerol-3-phosphate O-acyltransferase)
- PNPLA4 (patatin like domain 4, phospholipase and triacylglycerol lipase)
- SLC27A1 (solute carrier family 27 member 1)

Link: http://www.hmdb.ca/metabolites/HMDB47430
